Organism: Drosophila melanogaster
Source: Alliance of Genome Resources disease annotations
Evidence codes: IEA electronic annotation

Associated genes (5):
- ClpP (Caseinolytic protease proteolytic subunit): implicated via orthology, IEA based on CLPP (Hsa), Clpp (Mmu)
- HisRS (Histidyl-tRNA synthetase): implicated via orthology, IEA based on hars-1 (Cel)
- LeuRS-m (Leucyl-tRNA synthetase, mitochondrial): implicated via orthology, IEA based on LARS2 (Hsa), NAM2 (Sce), lars-2 (Cel)
- Mfe2 (peroxisomal Multifunctional enzyme type 2): implicated via orthology, IEA based on HSD17B4 (Hsa)
- mtDNA-helicase (mitochondrial DNA helicase): implicated via orthology, IEA based on TWNK (Hsa)

Further genes annotated to more specific terms (2):
- CG7488 (uncharacterized protein)
- mRpS29 (mitochondrial ribosomal protein S29)

Disease: Perrault syndrome
A syndrome that is characterized by sensorineural hearing loss and ovarian failure.
Identifier: DOID:0050857
Parent terms: is a autosomal recessive disease; is a gonadal dysgenesis; is a syndrome; is a Deafness
Child terms with annotated genes: Perrault syndrome 7 (1); Perrault syndrome 2 (1); Perrault syndrome 6 (1)
